Organism: Homo sapiens
Source: DSigDB
Evidence: ChEMBL activity

Targets (1):
- EHMT2 (euchromatic histone lysine methyltransferase 2): Potency 25118.9 nM

Compound: cyclopiazonic acid
